microRNA set: GO0048935 peripheral nervous system neuron development
Species: Mus musculus
Database: miEAA, miRWalk GO mature

microRNAs (11):
- mmu-miR-10b-5p
- mmu-miR-149-5p
- mmu-miR-15a-5p
- mmu-miR-181a-5p
- mmu-miR-1a-3p
- mmu-miR-218-5p
- mmu-miR-223-3p
- mmu-miR-324-3p
- mmu-miR-340-5p
- mmu-miR-363-3p
- mmu-miR-7b-5p
